Gene set: Other biliary tract disease
Species: Homo sapiens
Database: Enrichr library PheWeb 2019
Set type: genes mapped to variants associated with a trait
Resource: http://pheweb.sph.umich.edu/

Genes (22):
- AC023590.1
- ARX (aristaless related homeobox)
- CCL18 (C-C motif chemokine ligand 18)
- CCL23 (C-C motif chemokine ligand 23)
- DGKI (diacylglycerol kinase iota)
- DLGAP2 (DLG associated protein 2)
- EVPL (envoplakin)
- FSTL5 (follistatin like 5)
- GJA5 (gap junction protein alpha 5)
- GJA8 (gap junction protein alpha 8)
- ITGA5 (integrin subunit alpha 5)
- MYO16 (myosin XVI)
- OTUB2 (OTU deubiquitinase, ubiquitin aldehyde binding 2)
- PCF11 (PCF11 cleavage and polyadenylation factor subunit)
- PPP4R4 (protein phosphatase 4 regulatory subunit 4)
- RBMS3 (RNA binding motif single stranded interacting protein 3)
- SALL1 (spalt like transcription factor 1)
- SAMD12 (sterile alpha motif domain containing 12)
- SDK1 (sidekick cell adhesion molecule 1)
- SSTR5 (somatostatin receptor 5)
- TBL1XR1 (TBL1X/Y related 1)
- USP47 (ubiquitin specific peptidase 47)
